Proteins with Altered Expression in Asthma
Homo sapiens, Enrichr library Elsevier Pathway Collection

Set type: genes taking part in a curated pathway
Resource: http://www.transgene.ru/disease-pathways/

Genes (24):
- IL17F (interleukin 17F)
- MYLK (myosin light chain kinase)
- ADAM33 (ADAM metallopeptidase domain 33)
- CXCL10 (C-X-C motif chemokine ligand 10)
- CLCA1 (chloride channel accessory 1)
- NOX4 (NADPH oxidase 4)
- ATP2A2 (ATPase sarcoplasmic/endoplasmic reticulum Ca2+ transporting 2)
- SLC26A4 (solute carrier family 26 member 4)
- EDN1 (endothelin 1)
- BDNF (brain derived neurotrophic factor)
- IL5 (interleukin 5)
- NGF (nerve growth factor)
- IL25 (interleukin 25)
- MMP9 (matrix metallopeptidase 9)
- IL33 (interleukin 33)
- ANO1 (anoctamin 1)
- CCL24 (C-C motif chemokine ligand 24)
- TSLP (thymic stromal lymphopoietin)
- IGF1 (insulin like growth factor 1)
- CCL26 (C-C motif chemokine ligand 26)
- POSTN (periostin)
- IL13 (interleukin 13)
- IL17A (interleukin 17A)
- CXCL8 (C-X-C motif chemokine ligand 8)
